Relations of Homo sapiens MRPL40 in curated interaction databases, through Pathway Commons

MRPL40 interacts with AARS2 (BioGRID) [PMID 34079125]; ACAD9 (BioGRID) [PMID 32877691]; ACTA1 (BioGRID) [PMID 35831314]; ATAD3A (IntAct) [PMID 22453275]; ATAD3B (IntAct) [PMID 22453275]; ATL3 (BioGRID) [PMID 26344197]; ATP1A1 (BioGRID) [PMID 26344197]; ATP5PB (BioGRID) [PMID 26344197]; ATP6V1D (BioGRID) [PMID 22939629]; AUH (BioGRID) [PMID 32877691]; AURKAIP1 (IntAct/BioGRID) [PMID 28514442, 32737313]; BTRC (BioGRID) [PMID 25900982]; C1QBP (BioGRID) [PMID 32877691]; CASP8 (IntAct) [PMID 34591642]; CDC5L (BioGRID) [PMID 26344197]; CEP57 (BioGRID) [PMID 23443559]; CHCHD1 (IntAct/BioGRID) [PMID 32737313, 32877691]; CLPP (BioGRID) [PMID 31056398]; CLUH (BioGRID) [PMID 35831314]; CMC1 (IntAct) [PMID 23260140]; COX14 (IntAct) [PMID 23260140]; COX8A (BioGRID) [PMID 34079125]; CS (BioGRID) [PMID 32877691, 34079125]; CYSRT1 (IntAct/BioGRID) [PMID 32296183]; DAP3 (IntAct) [PMID 32737313].
MRPL40 interacts with DLST (BioGRID) [PMID 22939629]; DNAJC28 (BioGRID) [PMID 33957083]; EIF3B (BioGRID) [PMID 26344197]; EMC2 (BioGRID) [PMID 27342126]; EXD2 (BioGRID) [PMID 32877691]; FAHD1 (BioGRID) [PMID 33961781]; FASTKD5 (BioGRID) [PMID 32877691]; FGF8 (IntAct/BioGRID) [PMID 28514442]; FHIP2B (IntAct) [PMID 34882091]; FZR1 (BioGRID) [PMID 33306668]; GADD45GIP1 (IntAct/BioGRID) [PMID 25278503, 28892042, 32737313, 33961781]; GATA3 (IntAct/BioGRID) [PMID 34591612]; GATD3 (BioGRID) [PMID 32877691]; GFM1 (IntAct/BioGRID) [PMID 32737313, 32877691]; GRSF1 (BioGRID) [PMID 32877691]; H1-2 (BioGRID) [PMID 33961781]; H1-7 (BioGRID) [PMID 33961781]; H2AC11 (BioGRID) [PMID 33961781]; H2AC13 (BioGRID) [PMID 33961781]; H2AC15 (BioGRID) [PMID 33961781]; H2AC16 (BioGRID) [PMID 33961781]; H2AC17 (BioGRID) [PMID 33961781]; HADHA (BioGRID) [PMID 26344197]; HINT2 (BioGRID) [PMID 32877691]; HLA-B (IntAct) [PMID 17353931].
MRPL40 interacts with HNRNPC (BioGRID) [PMID 22939629]; HNRNPR (BioGRID) [PMID 22939629]; HNRNPU (BioGRID) [PMID 33961781]; HSCB (BioGRID) [PMID 33957083]; HSPB1 (IntAct/BioGRID) [PMID 25277244]; HULC (BioGRID) [PMID 32572027]; ILF3 (BioGRID) [PMID 22939629]; IMMP2L (IntAct/BioGRID) [PMID 31617661]; JUN (IntAct) [PMID 25609649]; KRT31 (IntAct/BioGRID) [PMID 25416956]; KRTAP10-3 (BioGRID) [PMID 25416956]; KRTAP3-1 (IntAct/BioGRID) [PMID 32296183]; LARP7 (BioGRID) [PMID 29845934]; LIN28A (BioGRID) [PMID 33961781]; LRPPRC (BioGRID) [PMID 32877691]; MALSU1 (IntAct/BioGRID) [PMID 28892042, 33961781]; MAPT (IntAct) [PMID 35063084]; MAX (BIND) [PMID 12808131]; MDH2 (BioGRID) [PMID 32877691]; METTL15 (BioGRID) [PMID 32877691]; METTL17 (BioGRID) [PMID 32877691]; MGST3 (IntAct) [PMID 29568061]; MIEF1 (IntAct) [PMID 28892042]; MMS19 (BioGRID) [PMID 22678362]; MPV17 (BioGRID) [PMID 22939629].
MRPL40 interacts with MRM1 (BioGRID) [PMID 29568061]; MRPL1 (IntAct/BioGRID) [PMID 26496610]; MRPL10 (IntAct/BioGRID) [PMID 25278503, 28514442, 28892042, 32737313, 33961781]; MRPL11 (IntAct/BioGRID) [PMID 22939629, 25278503, 28892042, 32737313, 32877691]; MRPL12 (IntAct/BioGRID) [PMID 28514442, 32737313, 33961781]; MRPL13 (IntAct/BioGRID) [PMID 25278503, 28892042, 32737313, 33961781]; MRPL14 (IntAct/BioGRID) [PMID 22939629, 25278503, 28892042, 32737313, 35831314]; MRPL15 (IntAct/BioGRID) [PMID 22939629, 25278503, 28892042, 32737313]; MRPL16 (IntAct/BioGRID) [PMID 22939629, 25278503, 28892042, 32737313]; MRPL17 (IntAct) [PMID 25278503, 28892042, 32737313]; MRPL18 (IntAct/BioGRID) [PMID 25278503, 28892042, 33961781]; MRPL19 (IntAct/BioGRID) [PMID 22939629, 25278503, 28892042, 32737313]; MRPL2 (IntAct/BioGRID) [PMID 22939629, 25278503, 28892042, 32737313, 33961781]; MRPL20 (IntAct) [PMID 25278503, 28892042, 32737313]; MRPL21 (IntAct/BioGRID) [PMID 22939629, 25278503, 28892042, 32737313]; MRPL22 (IntAct) [PMID 25278503, 28892042]; MRPL23 (IntAct/BioGRID) [PMID 25278503, 28892042, 32737313, 33961781]; MRPL24 (IntAct/BioGRID) [PMID 22939629, 25278503, 28892042, 32737313]; MRPL27 (IntAct/BioGRID) [PMID 25278503, 28892042, 32737313, 33961781]; MRPL28 (IntAct/BioGRID) [PMID 25278503, 26186194, 28514442, 28892042, 32737313, 33961781]; MRPL3 (IntAct) [PMID 25278503, 28892042, 32737313]; MRPL30 (IntAct/BioGRID) [PMID 25278503, 28892042, 32737313, 33961781]; MRPL32 (IntAct/BioGRID) [PMID 22939629, 25278503, 28892042, 32737313]; MRPL33 (IntAct) [PMID 25278503, 28892042, 32737313]; MRPL34 (IntAct) [PMID 25278503, 28892042, 32737313].
MRPL40 interacts with MRPL35 (IntAct/BioGRID) [PMID 25278503, 28514442, 28892042, 32737313, 33961781]; MRPL36 (IntAct) [PMID 25278503, 28892042, 32737313]; MRPL37 (IntAct/BioGRID) [PMID 22939629, 25278503, 26186194, 28514442, 28892042, 32737313 and 1 more]; MRPL38 (IntAct/BioGRID) [PMID 22939629, 25278503, 28892042, 32737313]; MRPL39 (IntAct/BioGRID) [PMID 22939629, 25278503, 26186194, 28514442, 28892042, 32737313 and 2 more]; MRPL4 (IntAct/BioGRID) [PMID 25278503, 26186194, 28514442, 28892042, 32737313, 33961781]; MRPL41 (IntAct/BioGRID) [PMID 25278503, 28514442, 28892042, 32737313, 33961781]; MRPL42 (IntAct/BioGRID) [PMID 22939629, 25278503, 28514442, 28892042, 32737313, 33961781]; MRPL43 (IntAct/BioGRID) [PMID 22939629, 25278503, 28892042, 32737313]; MRPL44 (IntAct) [PMID 25278503, 28892042, 32737313]; MRPL45 (IntAct) [PMID 25278503, 28892042, 32737313]; MRPL46 (IntAct/BioGRID) [PMID 23260140, 25278503, 26186194, 26344197, 28514442, 28892042 and 3 more]; MRPL47 (IntAct/BioGRID) [PMID 25278503, 26186194, 28514442, 28892042, 32737313, 33961781]; MRPL48 (IntAct/BioGRID) [PMID 23260140, 25278503, 28892042, 32737313, 35831314]; MRPL49 (IntAct) [PMID 25278503, 28892042, 32737313]; MRPL50 (IntAct/BioGRID) [PMID 22939629, 25278503, 26496610, 28514442, 28892042, 32737313 and 1 more]; MRPL51 (IntAct/BioGRID) [PMID 22939629, 25278503, 28892042, 32737313, 33961781]; MRPL52 (IntAct/BioGRID) [PMID 22939629, 25278503, 28892042, 33961781]; MRPL53 (IntAct/BioGRID) [PMID 25278503, 28892042, 32737313, 33961781]; MRPL54 (IntAct/BioGRID) [PMID 28892042, 32737313, 35831314]; MRPL55 (IntAct/BioGRID) [PMID 26344197, 28892042, 32737313]; MRPL57 (IntAct) [PMID 25278503, 28892042, 32737313]; MRPL58 (IntAct/BioGRID) [PMID 20186120, 25278503, 28892042, 32737313, 32877691]; MRPL9 (IntAct/BioGRID) [PMID 22939629, 25278503, 26496610, 28892042, 32737313]; MRPS10 (IntAct) [PMID 32737313].
MRPL40 interacts with MRPS11 (IntAct) [PMID 32737313]; MRPS12 (IntAct/BioGRID) [PMID 32737313, 32877691]; MRPS14 (IntAct) [PMID 32737313]; MRPS15 (IntAct) [PMID 32737313]; MRPS16 (IntAct) [PMID 32737313]; MRPS17 (IntAct) [PMID 32737313]; MRPS18A (IntAct/BioGRID) [PMID 25278503, 28892042, 32737313, 33961781]; MRPS18B (IntAct) [PMID 32737313]; MRPS18C (IntAct) [PMID 32737313]; MRPS2 (IntAct) [PMID 32737313]; MRPS21 (IntAct) [PMID 32737313]; MRPS22 (IntAct) [PMID 32737313]; MRPS23 (IntAct) [PMID 32737313]; MRPS24 (IntAct) [PMID 32737313]; MRPS25 (IntAct) [PMID 32737313]; MRPS26 (IntAct/BioGRID) [PMID 32737313, 32877691]; MRPS27 (IntAct) [PMID 32737313]; MRPS28 (IntAct) [PMID 32737313]; MRPS30 (IntAct/BioGRID) [PMID 25278503, 26186194, 28514442, 28892042, 32737313, 33961781]; MRPS31 (IntAct) [PMID 32737313]; MRPS33 (IntAct) [PMID 32737313]; MRPS34 (IntAct) [PMID 32737313]; MRPS35 (IntAct) [PMID 32737313]; MRPS5 (IntAct) [PMID 32737313]; MRPS6 (IntAct) [PMID 32737313].
MRPL40 interacts with MRPS7 (IntAct) [PMID 32737313]; MRPS9 (IntAct/BioGRID) [PMID 22939629, 32737313]; MRRF (BioGRID) [PMID 32877691]; MT-CO1 (IntAct) [PMID 23260140]; MTERF3 (BioGRID) [PMID 32877691]; MTG2 (BioGRID) [PMID 32877691]; MTIF2 (BioGRID) [PMID 32877691]; MTIF3 (BioGRID) [PMID 32877691]; MTRES1 (BioGRID) [PMID 27499296, 32877691]; MTRF1 (BioGRID) [PMID 32877691]; MTRF1L (BioGRID) [PMID 32877691]; MTRFR (BioGRID) [PMID 32877691]; MYC (BIND/BioGRID) [PMID 12808131, 35013218]; MYCN (BioGRID) [PMID 35013218]; NBPF19 (BioGRID) [PMID 32296183]; NDUFAB1 (IntAct) [PMID 28892042]; NGRN (BioGRID) [PMID 32877691]; NOTCH2NLA (IntAct/BioGRID) [PMID 25416956, 32296183]; NOTCH2NLC (IntAct) [PMID 32296183]; PABPN1 (BioGRID) [PMID 35831314]; PDK1 (IntAct/BioGRID) [PMID 29568061]; PHB2 (BioGRID) [PMID 26344197]; PLRG1 (BioGRID) [PMID 26344197]; PMPCA (BioGRID) [PMID 32877691]; PMPCB (BioGRID) [PMID 32877691].
MRPL40 interacts with PRC1 (BioGRID) [PMID 31586073]; PTCD3 (IntAct) [PMID 32737313]; RB1 (IntAct) [PMID 34591642]; RBMS2 (BioGRID) [PMID 33961781]; RBMS3 (IntAct/BioGRID) [PMID 26186194, 28514442]; RDH13 (IntAct) [PMID 23260140]; RHOG (BioGRID) [PMID 31871319]; RPL10 (BioGRID) [PMID 33961781]; RPL13 (IntAct/BioGRID) [PMID 26186194, 28514442]; RPL13A (BioGRID) [PMID 33961781]; RPL17 (BioGRID) [PMID 33961781]; RPL19 (BioGRID) [PMID 33961781]; RPL23AP32 (BioGRID) [PMID 33961781]; RPL27A (BioGRID) [PMID 33961781]; RPL35 (BioGRID) [PMID 33961781]; RPL36AL (BioGRID) [PMID 33961781]; RPL37 (BioGRID) [PMID 33961781]; RPS6 (BioGRID) [PMID 33961781]; RPS8 (IntAct/BioGRID) [PMID 26186194, 28514442, 33961781]; RPUSD4 (BioGRID) [PMID 32877691]; SCFD1 (BioGRID) [PMID 22939629]; SDHB (BioGRID) [PMID 22939629]; SLC25A5 (IntAct) [PMID 23260140]; SLC25A6 (IntAct) [PMID 23260140]; SMIM20 (IntAct) [PMID 23260140].
MRPL40 interacts with SNRNP70 (BioGRID) [PMID 29802200]; SOX15 (BioGRID) [PMID 35831314]; SRSF3 (BioGRID) [PMID 33961781]; SRSF4 (BioGRID) [PMID 33961781]; SSBP1 (BioGRID) [PMID 32877691]; STK3 (IntAct/BioGRID) [PMID 24366813]; STOML2 (BioGRID) [PMID 26344197]; SURF1 (IntAct) [PMID 23260140]; TACO1 (BioGRID) [PMID 32877691]; TAF1 (BIND) [PMID 12808131]; TAP1 (BioGRID) [PMID 22939629]; TAX1BP1 (BioGRID) [PMID 33545068]; TBRG4 (BioGRID) [PMID 32877691]; TFAM (BioGRID) [PMID 32877691]; TFCP2 (IntAct/BioGRID) [PMID 25416956]; TIMM21 (IntAct) [PMID 23260140]; TMEM223 (IntAct) [PMID 23260140]; TMEM70 (BioGRID) [PMID 32877691]; TRIM27 (IntAct/BioGRID) [PMID 25416956]; TRMT61B (IntAct/BioGRID) [PMID 29568061]; TRUB2 (BioGRID) [PMID 32877691]; TSFM (BioGRID) [PMID 32877691]; TSR1 (BioGRID) [PMID 22939629]; TUFM (BioGRID) [PMID 32877691]; UPF2 (BioGRID) [PMID 15231747].
MRPL40 interacts with USP44 (IntAct/BioGRID) [PMID 19615732]; VWA8 (BioGRID) [PMID 32877691]; YBX1 (IntAct/BioGRID) [PMID 22118625, 33961781]; YBX2 (BioGRID) [PMID 33961781]; ZMPSTE24 (BioGRID) [PMID 22939629]; ZRANB1 (BioGRID) [PMID 35944360].
MRPL40 is in a complex with DAP3 (CORUM) [PMID 14681386]; GADD45GIP1 (IntAct) [PMID 14681455, 25838379, 26789594, 27023846]; KGD4 (CORUM) [PMID 14681386]; LACTB (CORUM) [PMID 14681386]; MRPL1 (IntAct/CORUM) [PMID 14681386, 14681455, 25838379, 26789594, 27023846]; MRPL10 (IntAct/CORUM) [PMID 14681386, 14681455, 25838379, 26789594, 27023846]; MRPL11 (IntAct/CORUM) [PMID 14681386, 14681455, 25838379, 26789594, 27023846]; MRPL12 (IntAct/CORUM) [PMID 14681386, 14681455, 25838379, 26789594, 27023846]; MRPL13 (IntAct/CORUM) [PMID 14681386, 14681455, 25838379, 26789594, 27023846]; MRPL14 (IntAct/CORUM) [PMID 14681386, 14681455, 25838379, 26789594, 27023846]; MRPL15 (IntAct/CORUM) [PMID 14681386, 14681455, 25838379, 26789594, 27023846]; MRPL16 (IntAct/CORUM) [PMID 14681386, 14681455, 25838379, 26789594, 27023846]; MRPL17 (IntAct/CORUM) [PMID 14681386, 14681455, 25838379, 26789594, 27023846]; MRPL18 (IntAct/CORUM) [PMID 14681386, 14681455, 25838379, 26789594, 27023846]; MRPL19 (IntAct/CORUM) [PMID 14681386, 14681455, 25838379, 26789594, 27023846]; MRPL2 (IntAct/CORUM) [PMID 14681386, 14681455, 25838379, 26789594, 27023846]; MRPL20 (IntAct/CORUM) [PMID 14681386, 14681455, 25838379, 26789594, 27023846]; MRPL21 (IntAct/CORUM) [PMID 14681386, 14681455, 25838379, 26789594, 27023846]; MRPL22 (IntAct/CORUM) [PMID 14681386, 14681455, 25838379, 26789594, 27023846]; MRPL23 (IntAct/CORUM) [PMID 14681386, 14681455, 25838379, 26789594, 27023846]; MRPL24 (IntAct/CORUM) [PMID 14681386, 14681455, 25838379, 26789594, 27023846]; MRPL27 (IntAct/CORUM) [PMID 14681386, 14681455, 25838379, 26789594, 27023846]; MRPL28 (IntAct/CORUM) [PMID 14681386, 14681455, 25838379, 26789594, 27023846]; MRPL3 (IntAct/CORUM) [PMID 14681386, 14681455, 25838379, 26789594, 27023846]; MRPL30 (IntAct/CORUM) [PMID 14681386, 14681455, 25838379, 26789594, 27023846].
MRPL40 is in a complex with MRPL32 (IntAct/CORUM) [PMID 14681386, 14681455, 25838379, 26789594, 27023846]; MRPL33 (IntAct/CORUM) [PMID 14681386, 14681455, 25838379, 26789594, 27023846]; MRPL34 (IntAct/CORUM) [PMID 14681386, 14681455, 25838379, 26789594, 27023846]; MRPL35 (IntAct/CORUM) [PMID 14681386, 14681455, 25838379, 26789594, 27023846]; MRPL36 (IntAct/CORUM) [PMID 14681386, 14681455, 25838379, 26789594, 27023846]; MRPL37 (IntAct/CORUM) [PMID 14681386, 14681455, 25838379, 26789594, 27023846]; MRPL38 (IntAct/CORUM) [PMID 14681386, 14681455, 25838379, 26789594, 27023846]; MRPL39 (IntAct/CORUM) [PMID 14681386, 14681455, 25838379, 26789594, 27023846]; MRPL4 (IntAct/CORUM) [PMID 14681386, 14681455, 25838379, 26789594, 27023846]; MRPL41 (IntAct/CORUM) [PMID 14681386, 14681455, 25838379, 26789594, 27023846]; MRPL42 (IntAct/CORUM) [PMID 14681386, 14681455, 25838379, 26789594, 27023846]; MRPL43 (IntAct/CORUM) [PMID 14681386, 14681455, 25838379, 26789594, 27023846]; MRPL44 (IntAct/CORUM) [PMID 14681386, 14681455, 25838379, 26789594, 27023846]; MRPL45 (IntAct/CORUM) [PMID 14681386, 14681455, 25838379, 26789594, 27023846]; MRPL46 (IntAct/CORUM) [PMID 14681386, 14681455, 25838379, 26789594, 27023846]; MRPL47 (IntAct/CORUM) [PMID 14681386, 14681455, 25838379, 26789594, 27023846]; MRPL48 (IntAct/CORUM) [PMID 14681386, 14681455, 25838379, 26789594, 27023846]; MRPL49 (IntAct/CORUM) [PMID 14681386, 14681455, 25838379, 26789594, 27023846]; MRPL50 (IntAct/CORUM) [PMID 14681386, 14681455, 25838379, 26789594, 27023846]; MRPL51 (IntAct/CORUM) [PMID 14681386, 14681455, 25838379, 26789594, 27023846]; MRPL52 (IntAct/CORUM) [PMID 14681386, 14681455, 25838379, 26789594, 27023846]; MRPL53 (IntAct/CORUM) [PMID 14681386, 14681455, 25838379, 26789594, 27023846]; MRPL54 (IntAct/CORUM) [PMID 14681386, 14681455, 25838379, 26789594, 27023846]; MRPL55 (IntAct/CORUM) [PMID 14681386, 14681455, 25838379, 26789594, 27023846]; MRPL57 (IntAct) [PMID 14681455, 25838379, 26789594, 27023846].
MRPL40 is in a complex with MRPL58 (IntAct) [PMID 14681455, 25838379, 26789594, 27023846]; MRPL9 (IntAct/CORUM) [PMID 14681386, 14681455, 25838379, 26789594, 27023846]; MRPS10 (CORUM) [PMID 14681386]; MRPS11 (CORUM) [PMID 14681386]; MRPS12 (CORUM) [PMID 14681386]; MRPS14 (CORUM) [PMID 14681386]; MRPS15 (CORUM) [PMID 14681386]; MRPS16 (CORUM) [PMID 14681386]; MRPS17 (CORUM) [PMID 14681386]; MRPS18A (IntAct/CORUM) [PMID 14681386, 14681455, 25838379, 26789594, 27023846]; MRPS18B (CORUM) [PMID 14681386]; MRPS18C (CORUM) [PMID 14681386]; MRPS2 (CORUM) [PMID 14681386]; MRPS21 (CORUM) [PMID 14681386]; MRPS22 (CORUM) [PMID 14681386]; MRPS23 (CORUM) [PMID 14681386]; MRPS24 (CORUM) [PMID 14681386]; MRPS25 (CORUM) [PMID 14681386]; MRPS26 (CORUM) [PMID 14681386]; MRPS27 (CORUM) [PMID 14681386]; MRPS28 (CORUM) [PMID 14681386]; MRPS30 (IntAct/CORUM) [PMID 14681386, 14681455, 25838379, 26789594, 27023846]; MRPS31 (CORUM) [PMID 14681386]; MRPS33 (CORUM) [PMID 14681386]; MRPS34 (CORUM) [PMID 14681386].
MRPL40 is in a complex with MRPS35 (CORUM) [PMID 14681386]; MRPS5 (CORUM) [PMID 14681386]; MRPS6 (CORUM) [PMID 14681386]; MRPS7 (CORUM) [PMID 14681386]; MRPS9 (CORUM) [PMID 14681386].